# pharyngeal arch 7 skeleton

Organism: Danio rerio
Source: ZFIN single-gene phenotypes, by affected structure or process
Aspect: zebrafish anatomy

Anatomical cluster made up of skeletal and cartilaginous elements of the seventh pharyngeal arch, also called fifth  gill or branchial arch.

Genes whose perturbation gives this phenotype (30):
- dul: (decreased size) dul<tu45/tu45> ZDB-PUB-970210-29; (decreased size) dul<th34/th34> ZDB-PUB-970210-29
- foxi1 (forkhead box i1): (decreased size) foxi1<m809/m809> ZDB-PUB-990416-2
- ihha (Indian hedgehog signaling molecule a): (osteoclast poorly differentiated) ihha<hu2131/hu2131> ZDB-PUB-091120-45; (osteoclast undifferentiated) ihha<hu2131/hu2131> ZDB-PUB-091120-45
- pio: (decreased size) pio<to75a/to75a> ZDB-PUB-970210-29; (decreased size) pio<tk17/tk17> ZDB-PUB-970210-29; (decreased size) pio<tb202/tb202> ZDB-PUB-970210-29; 2 more
- pknox1.2 (pbx/knotted 1 homeobox 1.2): (aplastic) WT + MO1-pknox1.2 ZDB-PUB-100504-7
- pold1 (polymerase (DNA directed), delta 1, catalytic subunit): (decreased size) pold1<ta53c/ta53c> ZDB-PUB-970210-29; (decreased size) pold1<tu255e/tu255e> ZDB-PUB-970210-29; (decreased size) pold1<ty76/ty76> ZDB-PUB-970210-29; 2 more
- ptch2 (patched 2): (osteoclast differentiated) ptch2<hu1602/hu1602> ZDB-PUB-091120-45
- rerea (arginine-glutamic acid dipeptide (RE) repeats a): (decreased size) rerea<tb210/tb210> ZDB-PUB-970210-29
- ser: (decreased size) ser<tk18/tk18> ZDB-PUB-970210-29
- tfap2a (transcription factor AP-2 alpha): (decreased size) tfap2a<ts213/ts213> ZDB-PUB-970210-29
- unm_tc294a: (decreased size) unm_tc294a<tc294a/tc294a> ZDB-PUB-970210-29
- unm_tg239a: (decreased size) unm_tg239a<tg239a/tg239a> ZDB-PUB-970210-29
- unm_tg279: (decreased size) unm_tg279<tg279/tg279> ZDB-PUB-970210-29
- unm_th9: (absent) unm_th9<th9/th9> ZDB-PUB-970210-29
- unm_tj229g: (decreased size) unm_tj229g<tj229g/tj229g> ZDB-PUB-970210-29
- unm_tm102e: (decreased size) unm_tm102e<tm102e/tm102e> ZDB-PUB-970210-29
- unm_tm42d: (decreased size) unm_tm42d<tm42d/tm42d> ZDB-PUB-970210-29
- unm_tm88e: (decreased size) unm_tm88e<tm88e/tm88e> ZDB-PUB-970210-29
- unm_tm9d: (decreased size) unm_tm9d<tm9d/tm9d> ZDB-PUB-970210-29
- unm_tn14: (decreased size) unm_tn14<tn14/tn14> ZDB-PUB-970210-29
- unm_tn20c: (decreased size) unm_tn20c<tn20c/tn20c> ZDB-PUB-970210-29
- unm_tp230: (decreased size) unm_tp230<tp230/tp230> ZDB-PUB-970210-29
- unm_tp46: (decreased size) unm_tp46<tp46/tp46> ZDB-PUB-970210-29
- unm_tq235b: (absent) unm_tq235b<tq235b/tq235b> ZDB-PUB-970210-29
- unm_tt227c: (decreased size) unm_tt227c<tt227c/tt227c> ZDB-PUB-970210-29
- unm_tw4: (decreased size) unm_tw4<tw4/tw4> ZDB-PUB-970210-29
- unm_ty17b: (decreased size) unm_ty17b<ty17b/ty17b> ZDB-PUB-970210-29
- unm_ty224: (decreased size) unm_ty224<ty224/ty224> ZDB-PUB-970210-29
- unm_ty5: (decreased size) unm_ty5<ty5/ty5> ZDB-PUB-970210-29
- unm_ty7c: (decreased size) unm_ty7c<ty7c/ty7c> ZDB-PUB-970210-29

Further genes annotated to more specific terms (70):
acvr2aa acvr2ba atp2b1a axin1 barx1 cdc16 cdh2 chd7 clcn7 col11a2 csf1ra csf1rb dlx3b dmrt2b eda edar edn1 ext2 extl3 fgf8a fosab ftt gli1 gli2a gpc4
hes4 hmgcrb ikbkb kat2a kat2b lef1 mafbb mars1 mecom med14 nucleolin panx3 pax9 pitx2 polr1c polr1d prdm16 prdm1a prkci rfc2 rfc5 ric1 rmrp rspo2 rspo3
scpp5 shoc2 slc10a7 slc35b2 smarcal1 smoc2 sox9a sox9b sp7 ssuh2rs1 tgfb3 trrap unm_t301394 unm_t30458 uxs1 vps4b wls wnt10a wnt5b wnt9a

Identifier: ZFA:0001229
Synonyms: branchial arch 5 skeleton; gill arch 5 skeleton; visceral arch 7 skeleton
Parent terms: is a anatomical entity; is a anatomical cluster; part of pharyngeal arch 3-7 skeleton; part of pharyngeal arch 7
Child terms with annotated genes: ceratobranchial 5 bone (63); ceratobranchial 5 cartilage (14)
